Factor: HDAC4 (Histone deacetylase 4)
Species: Drosophila melanogaster
Database: ChIP-Atlas target genes
Method: ChIP-seq peaks within 1 kb of the transcription start site, averaged over public experiments; at most 1,000 genes are listed

Genes ranked by mean peak score (1000):
px, Sgs3, CG7512, mub, Dfd, Awh, ap, Vsx1, toy, abd-A, CG4766, bi, sr, cnc, B-H1, Lim1, numb, wg, elB, Lk6, Vsx2, oc, ey, H15, ec,
Drgx, Der-1, cad, Sesn, CG46429, CG11050, byn, exex, mid, grn, eyg, lab, Sp1, tey, eya, caup, tup, otp, L, CG13921, ORY, D, Ptp99A, Su(z)2, btd,
ss, al, ara, pnr, unc-4, knrl, ems, Abd-B, Scr, vvl, ben, opa, bowl, vg, unpg, erm, zfh1, Ptx1, Lmx1a, fd96Cb, fd102C, B-H2, lbe, bnl, Doc1,
hkb, hth, SoxN, lbl, prd, gsb, gt, Sox21b, Doc2, CG11085, CG43867, hbn, odd, TfAP-2, brwl, Rfx, ph-p, gsb-n, Dr, C15, TER94, noc, kn, sens-2, Doc3,
Gsc, Dscam1, HGTX, Six4, for, slp1, Psc, CG8160, fkh, inv, nub, cbt, rib, NaCP60E, eve, dac, so, Poxm, pb, ind, Rpn12R, upd1, OdsH, Act5C, ASPP,
gish, CG42788, twi, fd59A, zf30C, svp, mab-21, E5, trh, Poxn, Ance-5, tll, SMC1, Hsp68, Optix, en, Dll, Fmo-2, Fkbp14, disco, org-1, srp, Kah, croc, jing,
CG5225, hh, Ptpmeg2, CG1354, drm, Toll-6, mirr, His4:CG33909, His4:CG33905, His4:CG33903, His4:CG33901, His4:CG33889, His4:CG33887, His4:CG33885, His4:CG33883, His4:CG31611, His3:CG33866, His3:CG33863, His3:CG33860, His3:CG33857, His3:CG33854, His3:CG33851, His3:CG33848, His3:CG33845, His3:CG33842,
His3:CG33839, His3:CG33836, His3:CG33833, His3:CG33830, His3:CG33827, His3:CG33824, His3:CG33821, His3:CG33818, His3:CG33815, His3:CG33812, His3:CG33809, His3:CG33806, His3:CG33803, His3:CG31613, His2B:CG33904, His2B:CG33898, His2B:CG33896, His2B:CG33894, His2B:CG33892, His2B:CG33890, His2B:CG33868, mRpL53, CG33155, AGO1, CG5757,
CG5098, vnd, gcm, alc, Ip6k, RpS21, CG3104, eg, wech, CG31140, retn, Ptr, H2.0, CG13996, pico, Octalpha2R, CG46395, salm, sim, Tpst, CG46311, tara, CG32532, run, ZnT41F,
GATAe, pdm2, Gdap2, ph-d, Spase12, KP78b, KP78a, Sox102F, dsx, CG13631, out, tutl, comm, CG8788, CG44286, slp2, dpp, disco-r, Ets65A, nerfin-2, CG31145, l(3)neo38, CG11629, SsRbeta, Pgm1,
pnt, aqz, CG1544, ds, hppy, Ssl1, Chro, Asator, rau, CG2811, grh, kug, RasGAP1, E2f1, larp, AhcyL2, jigr1, CG9743, CG43116, CG14646, prage, bab2, fz4, dsf, Tdg,
Pur-alpha, Fhos, repo, Dbx, scramb1, Kr-h1, CG45075, E23, pdm3, Fas3, qless, mRpL32, Rcc1, Rx, tin, CG9016, mesh, dmrt99B, NimC4, Btk, E(spl)mdelta-HLH, magu, CG15696, tsh, mtm,
CG9117, CG42741, SPoCk, CG6574, CG2991, Rubicon, Teh1, CG42249, comm2, vig, dati, gl, pdgy, Hr96, EMC6, not, brat, TP53INP, CG15019, Lim3, kek5, dnc, klu, CG12679, nrv1,
mael, Hers, CG3961, dpr6, CG42747, btsz, CG1607, tank, CG12194, Cyt-c-d, CG31808, scro, CG9876, dar1, D2hgdh, Def, Pi3K92E, Lrrk, Fbl6, aay, salr, dve, bbg, ham, mspo,
Srp54k, Gen, Bx, Ama, Sarm, stx, ras, pes, Mad, Rac2, CG42354, CG42353, N, CG10348, CG3358, tal-AA, tal-3A, tal-2A, tal-1A, TTLL15, CG14693, Atet, esg, E(bx), Cdc6,
Indy, CG43658, Hmx, twz, CG1142, His2B:CG33910, His2B:CG33908, His2B:CG33906, His2B:CG33902, His2B:CG33900, His2B:CG33888, His2B:CG33886, His2B:CG33884, His2B:CG33880, His2B:CG33878, His2B:CG33870, His2B:CG17949, Mtmr6, tsu, Con, ato, CG3655, nw, lace, bap,
RpS20, CG17271, CG15629, CG42324, CG32267, CG14971, mthl5, Ser, RabGGTa, Rho1, CG8414, CG32263, CG32262, RpL13, Dref, CG5510, moody, Tlk, Rala, Ldh, CG17646, l(2)k09913, His2A:CG33829, His2A:CG33826, His2A:CG33823,
His2A:CG33820, His2A:CG33817, His2A:CG33814, His2A:CG33808, His2A:CG31618, CG5674, CG31522, ced-6, eys, pros, bib, robo2, CG3097, mbc, cmpy, Nup98-96, sob, Rbp, ImpL2, CG46460, Targ2, Targ1, CG10512, REPTOR, CG13287,
Cph, CG3036, sns, Lmpt, smash, Nost, jumu, ck, CG13454, eIF4A, tko, MICU3, Socs36E, CG17681, otk2, Ntan1, CG7896, eIF3g1, CG12163, olf413, smal, dco, lolal, beat-IIIc, brk,
CG13894, lin-28, frtz, CG33502, CG32857, CG32500, CG32982, bru3, CG43693, Itpr, yin, mRpL11, HtrA2, Fer1, CG2930, Spt20, CG15628, dpy, His4:CG33907, SP1173, Edg84A, skl, grim, His2A:CG33865, His2A:CG33862,
His2A:CG33850, His2A:CG33847, His2A:CG33844, His2A:CG33841, His2A:CG33838, His2A:CG33835, His2A:CG33832, His4:CG33869, Duox, upd2, sea, sws, sn, MEP-1, Kank, dpr2, Ubx, Eip63E, Galphai, Cht7, DNAlig3, Pde8, CG6891, rhea, Rm62,
wrd, CG9331, slou, fne, His4:CG33881, His4:CG33879, His4:CG33877, tna, cnn, Golgin97, Gmap, mip130, mam, Rbcn-3B, Edem1, dup, SRPK, CG11655, 18w, CG7420, CG13101, RhoGEF3, emc, Pex11, CG8320,
CG8314, sgl, trn, CG11596, betaCOP, ush, Snp, ct, Hph, Ctf4, CG8067, Pax, CG13085, Alp12, CG14478, unc-5, side-V, PHDP, CG15646, mthl14, Nf-YB, CG8086, CG10462, Tsp5D, Fbxl7,
rt, SmD3, Sema2a, Oda, Mob2, ttk, CG9098, kni, RhoU, Naxe, aop, jar, Mtl, CG5611, fd96Ca, Gss2, Gss1, mRpS14, Naa15-16, InR, CG32533, lncRNA:CR43337, bora, CG43740, red,
BTBD9, Atg8a, pyd, His2B:CG33882, His2B:CG33876, His2B:CG33874, His2B:CG33872, PIG-M, NC2alpha, Hexo2, CG6398, CG42381, CG42380, CG42379, sut1, slv, SMC5, Fnta, CRIF, Sardh, HLH54F, CG7914, CG14194, CG8230, RpL7,
Ripalpha, AGO2, eIF3f1, CenG1A, CG45263, Dys, plx, gce, Rab23, RpS28a, Mgat2, Axn, CG31223, Adss, CG18766, Rnf146, aos, sick, CG31886, rdx, Ugt316A1, Sfxn2, Lrr47, Fatp1, Hr51,
Fkbp59, kermit, Lpin, sll, CG31683, CG18858, CG10479, RYBP, rg, klg, CG31275, CG15465, bin, tou, Rsf1, REPTOR-BP, HLH3B, crm, CG31431, CG31174, Sox21a, Svil, CG11123, OtopLa, His4:CG33875,
His4:CG33873, His4:CG33871, bs, sprt, CG34056, Baldspot, zpg, Rexo5, CCKLR-17D3, MED19, CG7430, mAcon1, CG43346, CG43345, CG31687, rho, botv, CG15117, sesB, kay, gro, Su(var)2-HP2, Sec61beta, stumps, CG6329,
CG6959, shn, nanos, Ythdc1, Ubc2, His4:CG33899, His4:CG33897, His4:CG33895, His4:CG33893, His4:CG33891, CG12010, CG11779, shd, cv-2, CG43711, CG15357, CG4619, Arglu1, Datp, Tom, CG6321, CG34347, CG32069, Blos2, Kdm2,
Egfr, jet, Jon25Biii, Gyc76C, CG42637, santa-maria, RpL41, Cnx99A, CG11362, Glo1, PolH, CG14562, Alh, CG18063, tws, Ppcs, msps, CG42340, CG3918, Atx2, Gp150, RpL22, DEF8, Cul1, CG2082,
CG12159, bark, Wnt4, GluProRS, CG3638, CG14321, AP-1sigma, CG6282, CG6040, CG5989, glo, Fmr1, COX5A, aus, dpn, Vha44, Hmgs, GstT4, CG12713, Xrp1, Trpm, CG30195, CG2852, MFS3, Gnpnat,
pnut, CG4328, Fili, Phyhd1, kek2, IP3K1, CG17834, zld, rept, Elp6, mRpL21, acj6, FASN1, Dic1, egl, Men-b, CG6051, CG2924, CG13560, VhaM9.7-b, COX8, CG33230, CG13926, ABCB7, dpr16,
Stat92E, CG3408, bip1, Sobp, Orai, Mes2, CG13707, dre4, Pitslre, CG4042, ptc, hry, Gdi, CG33298, CG10428, cpo, COX7AL2, His2A:CG33859, His2A:CG33856, His2A:CG33853, tio, lap, chrb, CG12643, CG10055,
RpL37-1, scrib, polybromo, Mnr, CG8155, Arf6, psq, uri, Lam, Hel25E, sub, Galk, CG5068, peo, CG42240, CG33144, CG3061, CG18507, CG10931, Wdr62, CG7029, gudu, Dlg5, CG5149, CG4970,
Lrch, CLIP-190, betaTub60D, CG31637, fend, f-cup, Ten-a, Lsm12a, Fitm, Chrac-16, AlaRS-m, Rtnl1, CG10543, HmgZ, PheRS-m, Jheh1, anox, Tet, SLIRP1, ND-B17, Tm1, SNF4Agamma, CrebB, Akt, Kpc2,
hrg, CG2611, pyx, nAChRbeta2, CG33229, DZIP1, kuz, B4, mRpL4, ecd, Or88a, CG4440, CG13806, CG12402, sdt, Dad, CG1636, CG15343, bsh, E(spl)m3-HLH, Nadk1a, Drp1, mthl2, TM9SF3, CG32452,
ArfGAP3, mtTFB1, lawc, Trf2, Ccdc56, CG11658, sgg, CG4615, vimar, dgt6, Vha100-1, Prps, CG30156, Gad1, CG14989, CG14985, CG42688, CG17568, CG31388, CG4497, CG33453, PNPase, Gprk2, CG7988, CG7183,
Oatp74D, CG9967, CG6333, CG31643, Ero1L, Ack-like, sktl, insc, RapGAP1, CG17816, nebu, ArgRS-m, tapas, CG31038, Pde11, Kap3, Cad99C, CG4612, Brca2, l(1)G0289, Traf4, Ric, CG1640, Asph, mus201,
Mbs, Diap1, D12, Chrac-14, CG13300, trio, OXA1L, Gbs-70E, boca, Vps13, Sox14, Rpe, Pp1alpha-96A, Pbgs, Hey, Tasp1, tmod, caly, Lipt1, CG44242, CG42837, Imp, CkIalpha, mRpL35, Mitofilin,
cindr, CG8306, CG4914, Exn, Usp15-31, Uck, CG34290, drl, CG44290, CG43447, Trc8, Brd7-9, CG46339, pk, CG12828, Ptpmeg, Dscam4, CG7289, mRpS11, Ns1, CG1628, Nuak, ckn, toc, Sirt4
